Organism: Homo sapiens
Source: Enrichr library GWAS Catalog 2025
Set type: genes mapped to variants associated with a trait
Resource: https://www.ebi.ac.uk/gwas

Genes (10):
MUSK, DPP10, DLX4, PLXDC2, GFI1B, RASGRP1, PAK5, SUSD1, DLX3, MAST4

Set: PLASMA FACTOR V LEVELS IN VENOUS THROMBOSIS (CONDITIONED ON RS6027)
